GO term: cellular response to cycloheximide
Species: Rattus norvegicus
Database: Gene Ontology annotations
Description: Any process that results in a change in state or activity of a cell (in terms of movement, secretion, enzyme production, gene expression, etc.) as a result of a cycloheximide stimulus. Cycloheximide (actidione) is an antibiotic produced by some Streptomyces species which interferes with protein synthesis in eukaryotes.
Identifier: GO:0071409
Synonyms: cellular response to actidione
Parent terms: is a response to cycloheximide; is a cellular response to alcohol; is a cellular response to ketone; is a cellular response to nitrogen compound
Aspect: biological process
Evidence codes: IEP expression pattern

Genes annotated directly (3):
- Myc (MYC proto-oncogene, bHLH transcription factor): involved in, IEP PMID:11550711
- Serpine1 (serpin family E member 1): involved in, IEP PMID:9798919
- Xrn1 (5'-3' exoribonuclease 1): involved in, IEP PMID:25797256
